Organism: Caenorhabditis elegans
Source: WormBase anatomy annotations

Genes expressed here (6):
- gvd-1 (Mediator of RNA polymerase II transcription subunit 21): WBPaper00066528
- lag-1 (Suppressor of hairless protein homolog): WBPaper00060145
- let-23 (Receptor tyrosine-protein kinase let-23;receptor protein-tyrosine kinase): WBPaper00059292
- lin-12 (lin-12/Notch intracellular domain): WBPaper00064269
- lin-39 (Homeobox protein lin-39): WBPaper00029329
- nlp-26 (Neuropeptide-Like Protein): WBPaper00059670

Further genes annotated to more specific terms (71):
alg-1 alx-1 apr-1 apx-1 atg-4.1 bar-1 cdf-1 ceh-20 cki-1 cki-2 dab-1 daf-12 ddb-1 dep-1 dpl-1 dpy-22 dre-1 dsl-1 ect-2 egl-17 egl-18 eor-1 eor-2 eps-8 evl-20
gon-14 lag-2 let-418 let-502 let-60 let-7 let-765 lin-11 lin-13 lin-14 lin-17 lin-25 lin-31 lin-35 lin-36 lin-4 lin-53 lip-1 mir-84 nhr-25 osm-11 pak-1 pig-1 plx-1 pry-1
puf-8 ref-2 sel-1 sel-2 sel-8 sem-4 sem-5 set-1 set-16 set-2 smo-1 smp-1 sop-3 sur-2 sur-5 syg-2 trr-1 unc-62 vav-1 vrk-1 wdr-5.1

Structure: P6.p
descendent cell of P6, posterior
Identifier: WBbt:0006894
Parent terms: is a post-embryonic cell
Child terms with annotated genes: P6.p male (3); P6.p hermaphrodite (73)
